Organism: Homo sapiens
Source: miEAA, NPInter mature

microRNAs (54):
- hsa-miR-1229-3p
- hsa-miR-765
- hsa-miR-381-3p
- hsa-miR-363-3p
- hsa-miR-4279
- hsa-miR-659-3p
- hsa-miR-642a-5p
- hsa-miR-2116-3p
- hsa-miR-627-5p
- hsa-miR-16-1-3p
- hsa-miR-623
- hsa-miR-194-5p
- hsa-miR-144-3p
- hsa-miR-3179
- hsa-miR-92a-2-5p
- hsa-miR-301b-3p
- hsa-miR-1284
- hsa-miR-101-3p
- hsa-miR-3130-3p
- hsa-miR-298
- hsa-miR-129-1-3p
- hsa-miR-3120-3p
- hsa-miR-3065-3p
- hsa-miR-3154
- hsa-miR-510-5p
- hsa-miR-323b-3p
- hsa-miR-190a-5p
- hsa-miR-32-3p
- hsa-miR-142-3p
- hsa-miR-3138
- hsa-miR-491-3p
- hsa-miR-4252
- hsa-miR-3127-5p
- hsa-miR-3165
- hsa-miR-3202
- hsa-miR-4306
- hsa-miR-342-3p
- hsa-miR-2861
- hsa-miR-300
- hsa-miR-185-3p
- hsa-miR-1915-3p
- hsa-miR-2110
- hsa-miR-129-2-3p
- hsa-miR-181a-2-3p
- hsa-miR-3199
- hsa-miR-877-3p
- hsa-miR-876-3p
- hsa-miR-1233-3p
- hsa-miR-4292
- hsa-miR-3157-5p
- hsa-miR-575
- hsa-miR-154-3p
- hsa-miR-1267
- hsa-miR-301a-3p

microRNA set: TP53INP2
